Organism: Homo sapiens
Source: DISEASES (Jensen lab), knowledge channel; confidence from 1 to 5

Genes annotated directly (1):
- AHDC1 (AT-hook DNA binding motif containing 1): confidence 5, MedlinePlus

Term: Xia-Gibbs syndrome
An autosomal dominant intellectual developmental disorder that has material basis in an autosomal dominant mutation of the AHDC1 gene on chromosome 1p36.1-p35.3.
Identifier: DOID:0070055
Synonyms: AHDC1-RELATED CONDITION; AHDC1-RELATED DISORDERS; AHDC1-related intellectual disability-obstructive sleep apnea-mild dysmorphism syndrome; autosomal dominant mental retardation 25; MRD25; XIGIS
Parent terms: is a autosomal dominant intellectual developmental disorder; is a syndrome
